Organism: Homo sapiens
Source: Enrichr library Rummagene kinases
Set type: gene sets mined from supplementary tables of open-access papers
Resource: https://rummagene.com/

Genes (109):
BCL9, SMURF2, WDR90, IL1RAPL1, DDR1, FAM131B, MAML2, IRF4, NCF2, ERBIN, PIK3CA, EML4, PSIP1, PKHD1, SF3A3, GFRAL, MYBL2, CIC, FRG1, GNG2, ATP1A1, ARNT, IGF1R, CD33, H2BC13,
EPHA2, MTOR, HOXC13, CRNKL1, CTLA4, MNDA, FOXP1, CYP2C18, KDM6A, CLDN18, CYP2C19, PPARG, H3-3A, IFITM1, BRD3, TUBA3D, TRIM24, AXIN1, COL26A1, ZFPM2, HDAC4, PPM1D, OMD, CDK6, PRDM16,
SEC31A, RAD51D, ACTG1, PABPC3, FCGR1A, PBX1, TSC2, SPRR3, ERG, STAT1, UGT1A1, KCNQ2, CYP2C9, FANCD2, FCGR1BP, PABPC1, POLR2B, TMEM132D, DIAPH1, CHD4, L3MBTL1, CBL, IFITM3, PTPRF, COL1A1,
SIGLEC6, LRP5, RNASEL, RPTOR, DOT1L, TUBA3C, BMPR1A, TCF4, WWP2, SOX2, PYHIN1, LSMEM1, SERPINB4, TET2, RHOH, H1-3, CBLB, EIF2AK3, NFE2L3, AFF4, NRP2, MLH3, H3-5, MIB1, SERPINB3,
MAPK1, RAD54B, NF2, SLC22A16, TGFBR3, NTRK3, TAF15, FGFR2, PDILT

Set: PMC8296534-12885 2021 8309 MOESM1 ESM.docx-0-ARAF ARAF
Study: PMC8296534
